# lung cancer

Organism: Homo sapiens
Source: Alliance of Genome Resources disease annotations
Further genes annotated only to more specific terms: 333
Evidence codes: IAGP association of genotype and phenotype; IDA direct assay; IEA electronic annotation; IEP expression pattern; IGI genetic interaction; IMP mutant phenotype

A respiratory system cancer that is located in the lung.

Associated genes (149):
- RTEL1 (regulator of telomere elongation helicase 1): implicated, IAGP PMID:27765928
- ROBO1 (roundabout guidance receptor 1): implicated via orthology, IEA based on Robo1 (Mmu)
- HP (haptoglobin): marker via orthology, IEA based on Hp (Rno)
- CHRNA5 (cholinergic receptor nicotinic alpha 5 subunit): implicated, IAGP PMID:29193083; IAGP PMID:29993116; IAGP PMID:33419953; 3 more
- MEF2D (myocyte enhancer factor 2D): marker, IEP PMID:25472877
- CLPTM1L (CLPTM1 like): implicated, IAGP PMID:26852039; IAGP PMID:21622582; IAGP PMID:25422207; 2 more
- XRN2 (5'-3' exoribonuclease 2): implicated, IAGP PMID:19915612
- ERCC5 (ERCC excision repair 5, endonuclease): marker, IEP PMID:10910954
- XPC (XPC complex subunit, DNA damage recognition and repair factor): implicated via orthology, IEA based on Xpc (Mmu) | implicated, IAGP PMID:15700316
- AXIN1 (axin 1): implicated, IDA PMID:23915259; IDA PMID:23192643 | marker, IEP PMID:32051824; IEP PMID:21496867
- CYP24A1 (cytochrome P450 family 24 subfamily A member 1): marker, IEP PMID:16180015 | implicated, IAGP PMID:31264381
- MBD4 (methyl-CpG binding domain 4, DNA glycosylase): implicated, IAGP PMID:18495292
- KDM4A (lysine demethylase 4A): marker, IEP PMID:23168260
- CFTR (CF transmembrane conductance regulator): implicated, IAGP PMID:20116881
- DNMT3B (DNA methyltransferase 3 beta): marker, IEP PMID:24548441
- TPR (translocated promoter region, nuclear basket protein): implicated via orthology, IEA based on MLP1 (Sce), MLP2 (Sce)
- RICTOR (RPTOR independent companion of MTOR complex 2): implicated, IAGP PMID:26370156; IMP PMID:20978191
- COMT (catechol-O-methyltransferase): implicated, IAGP PMID:27644662
- AXIN2 (axin 2): implicated, IAGP PMID:28378643; IAGP PMID:25091576
- RAC1 (Rac family small GTPase 1): implicated, IAGP PMID:27299748
- IL1R2 (interleukin 1 receptor type 2): implicated, IAGP PMID:30895747
- ARID2 (AT-rich interaction domain 2): implicated, IMP PMID:32071245
- CA12 (carbonic anhydrase 12): implicated, IMP PMID:29786141 | marker, IEP PMID:22439015
- HNRNPL (heterogeneous nuclear ribonucleoprotein L): implicated, IMP PMID:20972334
- ACSL3 (acyl-CoA synthetase long chain family member 3): marker, IEP PMID:23936004
- MCL1 (MCL1 apoptosis regulator, BCL2 family member): marker, IEP PMID:28776569 | implicated, IAGP PMID:21887682; IMP PMID:31662324
- ALX4 (ALX homeobox 4): implicated, IDA PMID:24037716
- MPO (myeloperoxidase): implicated, IAGP PMID:15718477
- DNMT1 (DNA methyltransferase 1): marker, IEP PMID:24548441; IEP PMID:21496867
- RAD52 (RAD52 DNA repair protein): implicated, IAGP PMID:18449888; IAGP PMID:22382497
- MIR31 (microRNA 31): marker, IEP PMID:25765717
- PAGR1 (PAXIP1 associated glutamate rich protein 1): implicated, IMP PMID:33833989
- NOS2 (nitric oxide synthase 2): implicated, IAGP PMID:24408018
- KRAS (KRas proto-oncogene, GTPase): implicated, IAGP | implicated via orthology, IEA based on Kras (Mmu) | marker, IEP PMID:29183007
- GPX1 (glutathione peroxidase 1): implicated, IAGP PMID:32850411; IAGP PMID:16615267; IAGP PMID:11103801; 2 more
- MIR494 (microRNA 494): implicated, IMP PMID:25820676; IDA PMID:28055013
- DVL3 (dishevelled segment polarity protein 3): implicated, IAGP PMID:29193083
- SULT1A1 (sulfotransferase family 1A member 1): implicated, IAGP PMID:14688021
- CALR (calreticulin): implicated, IMP PMID:12215887 | marker, IEP PMID:26314964; IEP PMID:24111870; IEP PMID:22083347
- TRPC7 (transient receptor potential cation channel subfamily C member 7): implicated, IAGP PMID:27617218
- MYC (MYC proto-oncogene, bHLH transcription factor): marker, IEP PMID:32051824
- MIR122 (microRNA 122): marker, IEP PMID:25472877
- HILPDA (hypoxia inducible lipid droplet associated): implicated, IMP PMID:31142329
- CKS2 (CDC28 protein kinase regulatory subunit 2): implicated via orthology, IEA based on CKS1 (Sce)
- MAP3K8 (mitogen-activated protein kinase kinase kinase 8): implicated, IAGP; IMP PMID:23982215
- HS3ST2 (heparan sulfate-glucosamine 3-sulfotransferase 2): implicated, IDA PMID:12527896
- CTNNB1 (catenin beta 1): marker, IEP PMID:32051824
- ITGAV (integrin subunit alpha V): implicated, IMP PMID:20841470
- LRP1B (LDL receptor related protein 1B): implicated, IAGP PMID:33219256
- SOD2 (superoxide dismutase 2): implicated, IDA PMID:15213518
- NAT2 (N-acetyltransferase 2): implicated, IAGP PMID:19558213
- MLH1 (mutL homolog 1): implicated, IAGP PMID:21093954; IAGP PMID:25252909
- MIR744 (microRNA 744): implicated, IMP PMID:25961434
- SRC (SRC proto-oncogene, non-receptor tyrosine kinase): implicated, IMP PMID:27078847; IMP PMID:15753384
- CDKN1C (cyclin dependent kinase inhibitor 1C): implicated via orthology, IEA based on Cdkn1c (Rno) | marker via orthology, IEA based on Cdkn1c (Rno)
- MIR423 (microRNA 423): implicated, IMP PMID:30326930
- CHRNB4 (cholinergic receptor nicotinic beta 4 subunit): implicated, IAGP PMID:29416783; IAGP PMID:20587604
- MBD1 (methyl-CpG binding domain protein 1): implicated, IAGP PMID:16284366; IAGP PMID:18668384
- GPX3 (glutathione peroxidase 3): marker, IEP PMID:26767034; IEP PMID:33255360
- FGF9 (fibroblast growth factor 9): implicated via orthology, IEA based on Fgf9 (Mmu)
- CYP1A1 (cytochrome P450 family 1 subfamily A member 1): implicated, IAGP PMID:16696009
- TERT (telomerase reverse transcriptase): marker, IEP PMID:10969652
- MYD88 (MYD88 innate immune signal transduction adaptor): implicated, IMP PMID:22938463
- TP63 (tumor protein p63): implicated, IAGP PMID:29193083
- CBLB (Cbl proto-oncogene B): implicated, IDA PMID:28334634
- KDM4B (lysine demethylase 4B): marker, IEP PMID:21930796
- POT1 (protection of telomeres 1): implicated, IAGP PMID:27459707; IAGP PMID:19285750; IAGP PMID:32514122
- FASN (fatty acid synthase): marker, IEP PMID:20604875
- GSTM1 (glutathione S-transferase mu 1): implicated, IAGP PMID:19428374
- MKI67 (marker of proliferation Ki-67): marker, IEP PMID:29183007
- SETDB1 (SET domain bifurcated histone lysine methyltransferase 1): implicated, IMP PMID:23770855
- CTTN (cortactin): implicated, IMP PMID:24549769
- MIR21 (microRNA 21): marker, IEP PMID:22638884
- ESCO2 (establishment of sister chromatid cohesion N-acetyltransferase 2): marker, IEP PMID:33573689
- MIRLET7BHG (MIRLET7B and MIRLET7A3 host gene): implicated, IAGP PMID:26199339
- FUT7 (fucosyltransferase 7): marker, IEP PMID:29228607
- CHRNA7 (cholinergic receptor nicotinic alpha 7 subunit): implicated, IAGP PMID:25407004
- EZH2 (enhancer of zeste 2 polycomb repressive complex 2 subunit): implicated, IAGP PMID:19901851
- PRDM1 (PR/SET domain 1): marker, IEP PMID:28378641
- KIF11 (kinesin family member 11): implicated via orthology, IEA based on CIN8 (Sce)
- COL10A1 (collagen type X alpha 1 chain): implicated, IMP PMID:33324550
- MMP3 (matrix metallopeptidase 3): marker, IEP PMID:20216542
- TNC (tenascin C): marker, IEP PMID:16928692
- MIR222 (microRNA 222): implicated, IMP PMID:26909602
- IDH2 (isocitrate dehydrogenase (NADP(+)) 2): implicated, IMP PMID:30128035
- HPR (haptoglobin-related protein): marker via orthology, IEA based on Hp (Rno)
- XRCC1 (X-ray repair cross complementing 1): implicated, IAGP PMID:17952468; IAGP PMID:25584213; IAGP PMID:19061777; 5 more
- STIM1 (stromal interaction molecule 1): implicated, IMP PMID:27863410
- GSTT1 (glutathione S-transferase theta 1): implicated, IAGP PMID:20542754
- CXCR4 (C-X-C motif chemokine receptor 4): marker, IEP PMID:16000558 | implicated, IMP PMID:31938138
- ATR (ATR checkpoint kinase): implicated, IMP PMID:25010037
- PTGS2 (prostaglandin-endoperoxide synthase 2): implicated via orthology, IEA based on Ptgs2 (Rno)
- TP73 (tumor protein p73): implicated, IDA PMID:11139314; IAGP PMID:32063627
- NCOA6 (nuclear receptor coactivator 6): implicated, IAGP PMID:10567404
- TRPC4 (transient receptor potential cation channel subfamily C member 4): implicated, IAGP PMID:27617218
- ERCC6 (ERCC excision repair 6, chromatin remodeling factor): implicated, IAGP; IAGP PMID:17854076; IAGP PMID:17855454 | marker, IEP PMID:10910954
- GC (GC vitamin D binding protein): marker, IEP PMID:22556021
- FOSL2 (FOS like 2, AP-1 transcription factor subunit): implicated, IMP PMID:30326930
- FOXM1 (forkhead box M1): implicated via orthology, IEA based on Foxm1 (Mmu)
- CCDC116 (coiled-coil domain containing 116): implicated, IAGP PMID:29193083
- IQSEC1 (IQ motif and Sec7 domain ArfGEF 1): implicated, IMP PMID:18084281
- WT1 (WT1 transcription factor): marker, IEP PMID:27821145
- MIR193A (microRNA 193a): implicated, IDA PMID:27669434; IMP PMID:27821145; IMP PMID:29183007
- CHRNA3 (cholinergic receptor nicotinic alpha 3 subunit): implicated, IAGP PMID:29416783; IAGP PMID:22441734; IAGP PMID:19491260; 4 more
- CSF1R (colony stimulating factor 1 receptor): marker, IEP PMID:29323162 | implicated, IAGP PMID:25144241
- NFKBIA (NFKB inhibitor alpha): implicated, IAGP PMID:26870106
- TRIT1 (tRNA isopentenyltransferase 1): implicated via orthology, IEA based on MOD5 (Sce)
- DNMT3A (DNA methyltransferase 3 alpha): marker, IEP PMID:24548441
- SFTPB (surfactant protein B): marker, IEP PMID:24248694; IEP PMID:28743125
- MMP1 (matrix metallopeptidase 1): implicated, IAGP PMID:11691799; IAGP PMID:15718477; IAGP PMID:19963114
- IREB2 (iron responsive element binding protein 2): implicated, IAGP PMID:26310313; IAGP PMID:28453699; IMP PMID:20405006
- DAB2IP (DAB2 interacting protein): implicated, IAGP PMID:22046421
- MIR136 (microRNA 136): implicated, IDA PMID:34258296
- HBB (hemoglobin subunit beta): marker, IEP PMID:40496615; IEP PMID:38679728
- AZGP1 (alpha-2-glycoprotein 1, zinc-binding): implicated, IDA PMID:26902423; IDA PMID:27993894
- FOXA1 (forkhead box A1): implicated, IGI PMID:31221478
- TTR (transthyretin): marker, IEP PMID:17683510; IEP PMID:20964562
- DDR2 (discoidin domain receptor tyrosine kinase 2): implicated, IDA PMID:24556606
- MIR152 (microRNA 152): marker, IEP PMID:26958084
- NF2 (NF2, moesin-ezrin-radixin like (MERLIN) tumor suppressor): implicated, IMP PMID:26443326
- NOD2 (nucleotide binding oligomerization domain containing 2): implicated, IAGP PMID:16267612
- SHOX2 (SHOX homeobox 2): implicated, IDA PMID:25331797
- TES (testin LIM domain protein): implicated, IDA PMID:22957844; IDA PMID:30728082
- SF3B4 (splicing factor 3b subunit 4): implicated, IMP PMID:30391496
- CCNG1 (cyclin G1): marker, IEP PMID:25472877
- SLCO1B3 (solute carrier organic anion transporter family member 1B3): marker, IEP PMID:25625007
- MAP2K4 (mitogen-activated protein kinase kinase 4): implicated, IAGP PMID:20554746
- MAT2A (methionine adenosyltransferase 2A): implicated, IDA PMID:34258296
- CKS1B (CDC28 protein kinase regulatory subunit 1B): implicated via orthology, IEA based on CKS1 (Sce)
- ADAM28 (ADAM metallopeptidase domain 28): implicated, IMP PMID:22636800; IDA PMID:26800504
- IRS4 (insulin receptor substrate 4): implicated, IMP PMID:33894221
- RNASET2 (ribonuclease T2): implicated, IAGP PMID:29193083
- CCL22 (C-C motif chemokine ligand 22): marker, IEP PMID:16453150
- ACE (angiotensin I converting enzyme): implicated, IAGP PMID:20303010
- MPZL3 (myelin protein zero like 3): implicated, IAGP PMID:29193083
- GATA1 (GATA binding protein 1): marker, IEP PMID:28814673
- NFKB1 (nuclear factor kappa B subunit 1): marker, IEP PMID:26300007
- POLE (DNA polymerase epsilon, catalytic subunit): implicated via orthology, IEA based on POL2 (Sce) | implicated, IAGP PMID:17855454
- SOX30 (SRY-box transcription factor 30): implicated, IMP PMID:25435374; IDA PMID:25435374
- MBL2 (mannose binding lectin 2): implicated, IAGP PMID:19959685
- CDKN1B (cyclin dependent kinase inhibitor 1B): marker via orthology, IEA based on Cdkn1b (Rno)
- RECQL (RecQ like helicase): implicated, IMP PMID:18422747
- COL6A5 (collagen type VI alpha 5 chain): implicated, IAGP PMID:32193401
- SRSF6 (serine and arginine rich splicing factor 6): marker, IEP PMID:23132731
- SOX9 (SRY-box transcription factor 9): marker, IEP PMID:31221478 | implicated, IGI PMID:31221478
- DAGLA (diacylglycerol lipase alpha): implicated, IAGP PMID:25592173
- CHD4 (chromodomain helicase DNA binding protein 4): implicated, IAGP PMID:25407497; IMP PMID:28486105
- MSH2 (mutS homolog 2): implicated, IAGP PMID:25252909
- RBM10 (RNA binding motif protein 10): implicated, IAGP PMID:33219256

Associated genes: implicated, IAGP (11):
FASLG, EGFR, CYP2A6, PIK3CA, PPP2R1B, ERBB2, SLC67A1, CASP8, BRAF, PRKN, IRF1

Shown not to apply (4):
- ERCC6 : not implicated, IAGP PMID:18789574
- MLH1 : not implicated, IAGP PMID:21093954
- NAT2 : not implicated, IAGP PMID:15808403
- XRCC1 : not implicated, IAGP PMID:15705867

Identifier: DOID:1324
Synonyms: cancer of lung; cancer of the lung; lung cancers; MAP3K8-RELATED CONDITION; PPP2R1B-RELATED CONDITION; pulmonary cancer
Parent terms: is a respiratory system cancer; is a Lung Neoplasms
Child terms with annotated genes: bronchus cancer (397); lung carcinoma (414); pulmonary blastoma (3); pulmonary neuroendocrine tumor (2)
